Organism: Homo sapiens
Source: miEAA, NPInter mature

microRNAs (8):
- hsa-miR-2355-5p
- hsa-miR-3182
- hsa-miR-324-3p
- hsa-miR-526b-3p
- hsa-miR-532-3p
- hsa-miR-544a
- hsa-miR-607
- hsa-miR-877-3p

microRNA set: NEK11
